Phenotype: increased head mesenchyme apoptosis
Species: Mus musculus
Database: Mouse Genome Informatics, Mammalian Phenotype annotations of single-gene genotypes
Description: increase in the number of cells of the head mesenchyme undergoing programmed cell death
Identifier: MP:0013199
Synonyms: increased cephalic mesenchyme apoptosis; increased cranial mesenchyme apoptosis
Parent terms: is a abnormal head mesenchyme morphology; is a increased embryonic tissue cell apoptosis

Genes whose perturbation gives this phenotype (2):
- Kdm2b (lysine (K)-specific demethylase 2B): Kdm2b<tm1Nobu>/Kdm2b<tm1Nobu> PMID:21220025
- Atp2c1 (ATPase, Ca++-sequestering): Atp2c1<tm1Ges>/Atp2c1<tm1Ges> PMID:17597066
